# Noonan syndrome 4

Organism: Drosophila melanogaster
Source: Alliance of Genome Resources disease annotations
Evidence codes: IEA electronic annotation

A Noonan syndrome that has material basis in heterozygous mutation in the SOS1 gene on chromosome 2p22.

Associated genes (1):
- Sos (Son of sevenless): implicated via orthology, IEA based on SOS1 (Hsa), Sos1 (Mmu)

Identifier: DOID:0060582
Synonyms: NS4
Parent terms: is a autosomal dominant disease; is a Noonan syndrome
